Organism: Homo sapiens
Source: TFLink, small-scale evidence

Targets (8):
- CYFIP2 (cytoplasmic FMR1 interacting protein 2): inferred by curator [TRRUST]; PMID 29087512, 23058321
- SPP1 (secreted phosphoprotein 1): inferred by curator [TRRUST]; PMID 29087512, 11891324
- MITF (melanocyte inducing transcription factor): inferred by curator [TRRUST]; PMID 21519923, 29087512
- CAPN6 (calpain 6): inferred by curator [TRRUST]; PMID 29087512, 21255642
- RND3 (Rho family GTPase 3): inferred by curator [TRRUST]; PMID 21478267, 29087512
- RARB (retinoic acid receptor beta): inferred by curator [TRRUST]; PMID 29087512, 23058321
- NDRG1 (N-myc downstream regulated 1): inferred by curator [TRRUST]; PMID 29087512, 24269992
- ZNF175 (zinc finger protein 175): inferred by curator [TFactS_via_DoRothea, TRRUST]; PMID 19034670, 22761861, 29087512

Transcription factor: FOXD3 (forkhead box D3)
